Gene set: FAM120A
Species: Homo sapiens
Database: Enrichr library BioPlex 2017
Set type: proteins that physically interact with the named protein or belong to its complex
Resource: http://bioplex.hms.harvard.edu/

Genes (16):
CDX1, GSPT2, RBMX, PRMT8, ILF2, SYNCRIP, GGPS1, APOBEC3D, ELAVL2, CSN1S1, BCHE, LGALS3BP, IFI30, HNRNPA1, RBM42, ZNRD2
